# Abnormality of coagulation

Organism: Homo sapiens
Source: Human Phenotype Ontology gene annotations

An abnormality of the process of blood coagulation. That is, altered ability or inability of the blood to clot.

Genes with this phenotype in their diseases (69):
- PEX26 (peroxisomal biogenesis factor 26): Zellweger syndrome (ORPHA:912, occasional)
- ORAI1 (ORAI calcium release-activated calcium modulator 1): Stormorken-Sjaastad-Langslet syndrome (ORPHA:3204, very frequent)
- ABCC2 (ATP binding cassette subfamily C member 2): Dubin-Johnson syndrome (ORPHA:234, occasional)
- TERC (telomerase RNA component): Hoyeraal-Hreidarsson syndrome (ORPHA:3322, frequent); Dyskeratosis congenita (ORPHA:1775, frequent)
- SRD5A3 (steroid 5 alpha-reductase 3): SRD5A3-CDG (ORPHA:324737, occasional)
- PHOX2B (paired like homeobox 2B): Neuroblastoma (ORPHA:635, occasional)
- AHCY (adenosylhomocysteinase): S-adenosylhomocysteine hydrolase deficiency (ORPHA:88618, frequent)
- SHOC2 (SHOC2 leucine rich repeat scaffold protein): Noonan syndrome-like disorder with loose anagen hair 1 (OMIM:607721, 9/31)
- FOCAD (focadhesin): liver disease, severe congenital (OMIM:619991, 7/14)
- ALK (ALK receptor tyrosine kinase): Neuroblastoma (ORPHA:635, occasional)
- TYMS (thymidylate synthetase): Dyskeratosis congenita (ORPHA:1775, frequent)
- HSD3B7 (hydroxy-delta-5-steroid dehydrogenase, 3 beta- and steroid delta-isomerase 7): Congenital bile acid synthesis defect type 1 (ORPHA:79301, frequent)
- GALT (galactose-1-phosphate uridylyltransferase): Classic galactosemia (ORPHA:79239, frequent)
- SSR4 (signal sequence receptor subunit 4): SSR4-CDG (ORPHA:370927, occasional); SSR4-congenital disorder of glycosylation (OMIM:300934, occasional)
- RBM8A (RNA binding motif protein 8A): Thrombocytopenia-absent radius syndrome (ORPHA:3320, very frequent)
- CBL (Cbl proto-oncogene): Noonan syndrome (ORPHA:648, frequent)
- NHP2 (NHP2 ribonucleoprotein): Dyskeratosis congenita (ORPHA:1775, frequent)
- GGCX (gamma-glutamyl carboxylase): Body skin hyperlaxity due to vitamin K-dependent coagulation factor deficiency (ORPHA:91135, very frequent)
- PEX5 (peroxisomal biogenesis factor 5): Zellweger syndrome (ORPHA:912, occasional)
- SCARB2 (scavenger receptor class B member 2): Gaucher disease type 1 (ORPHA:77259, frequent)
- LZTR1 (leucine zipper like post translational regulator 1): Noonan syndrome (ORPHA:648, frequent)
- USB1 (U6 snRNA biogenesis phosphodiesterase 1): Dyskeratosis congenita (ORPHA:1775, frequent)
- STIM1 (stromal interaction molecule 1): Stormorken-Sjaastad-Langslet syndrome (ORPHA:3204, very frequent)
- SOS1 (SOS Ras/Rac guanine nucleotide exchange factor 1): Noonan syndrome (ORPHA:648, frequent)
- RAF1 (Raf-1 proto-oncogene, serine/threonine kinase): Noonan syndrome (ORPHA:648, frequent)
- PARN (poly(A)-specific ribonuclease): Hoyeraal-Hreidarsson syndrome (ORPHA:3322, frequent); Dyskeratosis congenita (ORPHA:1775, frequent)
- ALG2 (ALG2 alpha-1,3/1,6-mannosyltransferase): ALG2-CDG (ORPHA:79326, frequent)
- RFT1 (RFT1 glycolipid translocator homolog): RFT1-CDG (ORPHA:244310, frequent)
- LIN28B (lin-28 RNA binding posttranscriptional regulator B): Neuroblastoma (ORPHA:635, occasional)
- PEX12 (peroxisomal biogenesis factor 12): Zellweger syndrome (ORPHA:912, occasional)
- PEX14 (peroxisomal biogenesis factor 14): Zellweger syndrome (ORPHA:912, occasional)
- GBA1 (glucosylceramidase beta 1): Gaucher disease type 1 (ORPHA:77259, frequent)
- DKC1 (dyskerin pseudouridine synthase 1): Hoyeraal-Hreidarsson syndrome (ORPHA:3322, frequent); Dyskeratosis congenita (ORPHA:1775, frequent)
- PEX2 (peroxisomal biogenesis factor 2): Zellweger syndrome (ORPHA:912, occasional)
- TINF2 (TERF1 interacting nuclear factor 2): Hoyeraal-Hreidarsson syndrome (ORPHA:3322, frequent); Dyskeratosis congenita (ORPHA:1775, frequent)
- RIT1 (Ras like without CAAX 1): Noonan syndrome (ORPHA:648, frequent)
- SLC30A10 (solute carrier family 30 member 10): Cirrhosis-dystonia-polycythemia-hypermanganesemia syndrome (ORPHA:309854, occasional)
- RRAS (RAS related): Noonan syndrome (ORPHA:648, frequent)
- VPS33A (VPS33A core subunit of CORVET and HOPS complexes): Mucopolysaccharidosis-like syndrome with congenital heart defects and hematopoietic disorders (ORPHA:505248, occasional)
- PEX16 (peroxisomal biogenesis factor 16): Zellweger syndrome (ORPHA:912, occasional)
- NPM1 (nucleophosmin 1): Dyskeratosis congenita (ORPHA:1775, frequent)
- PEX3 (peroxisomal biogenesis factor 3): Zellweger syndrome (ORPHA:912, occasional)
- BRAF (B-Raf proto-oncogene, serine/threonine kinase): Noonan syndrome (ORPHA:648, frequent)
- RTEL1 (regulator of telomere elongation helicase 1): Hoyeraal-Hreidarsson syndrome (ORPHA:3322, frequent); Dyskeratosis congenita (ORPHA:1775, frequent)
- LYST (lysosomal trafficking regulator): Attenuated Chédiak-Higashi syndrome (ORPHA:352723, very frequent)
- SPRED2 (sprouty related EVH1 domain containing 2): Noonan syndrome (ORPHA:648, frequent)
- MRAS (muscle RAS oncogene homolog): Noonan syndrome (ORPHA:648, frequent)
- LMO1 (LIM domain only 1): Neuroblastoma (ORPHA:635, occasional)
- RRAS2 (RAS related 2): Noonan syndrome (ORPHA:648, frequent)
- PEX11B (peroxisomal biogenesis factor 11 beta): Zellweger syndrome (ORPHA:912, occasional)
- SOS2 (SOS Ras/Rho guanine nucleotide exchange factor 2): Noonan syndrome (ORPHA:648, frequent)
- PEX19 (peroxisomal biogenesis factor 19): Zellweger syndrome (ORPHA:912, occasional)
- PEX6 (peroxisomal biogenesis factor 6): Zellweger syndrome (ORPHA:912, occasional)
- UQCRFS1 (ubiquinol-cytochrome c reductase, Rieske iron-sulfur polypeptide 1): mitochondrial complex III deficiency, nuclear type 10 (OMIM:618775, 1/1)
- CTC1 (CST telomere replication complex component 1): Dyskeratosis congenita (ORPHA:1775, frequent)
- HACE1 (HECT domain and ankyrin repeat containing E3 ubiquitin protein ligase 1): Neuroblastoma (ORPHA:635, occasional)
- MYCN (MYCN proto-oncogene, bHLH transcription factor): Neuroblastoma (ORPHA:635, occasional)
- WRAP53 (WD repeat containing antisense to TP53): Dyskeratosis congenita (ORPHA:1775, frequent)
- TEK (TEK receptor tyrosine kinase): Blue rubber bleb nevus syndrome (ORPHA:1059, frequent)
- NOP10 (NOP10 ribonucleoprotein): Dyskeratosis congenita (ORPHA:1775, frequent)
- NRAS (NRAS proto-oncogene, GTPase): Noonan syndrome (ORPHA:648, frequent)
- PEX1 (peroxisomal biogenesis factor 1): Zellweger syndrome (ORPHA:912, occasional)
- RASA2 (RAS p21 protein activator 2): Noonan syndrome (ORPHA:648, frequent)
- PEX13 (peroxisomal biogenesis factor 13): Zellweger syndrome (ORPHA:912, occasional)
- KRAS (KRas proto-oncogene, GTPase): Noonan syndrome (ORPHA:648, frequent)
- PTPN11 (protein tyrosine phosphatase non-receptor type 11): Noonan syndrome (ORPHA:648, frequent)
- TERT (telomerase reverse transcriptase): Hoyeraal-Hreidarsson syndrome (ORPHA:3322, frequent); Dyskeratosis congenita (ORPHA:1775, frequent)
- PEX10 (peroxisomal biogenesis factor 10): Zellweger syndrome (ORPHA:912, occasional)
- ACD (ACD shelterin complex subunit and telomerase recruitment factor): Hoyeraal-Hreidarsson syndrome (ORPHA:3322, frequent); Dyskeratosis congenita (ORPHA:1775, frequent)

Genes in whose patients this phenotype was looked for and not seen (1):
- LZTR1 : Noonan syndrome 2 (OMIM:605275, 0/4)

Further genes annotated to more specific terms (169):
AGA, KLKB1, GPC3, TRIP13, SLC19A1, GATA2, GP9, HSD17B10, ALDOB, VPS33B, F13A1, MAP2K1, ATP6V0A2, PSMB9, THBD, AGGF1, HMGCL, CD46, DPM2, ITGA2B, SMPD1, WT1, COG2, ADK, PML,
F11, B4GALT1, TCF4, NBEAL2, MEFV, RNU6ATAC, ATP6V1E1, ANK1, MGAT2, MICOS13, STX11, ABCD3, CFH, SERAC1, TRIM28, TBL1XR1, ALG9, OTC, SLC25A13, GPR35, STAT3, SPTA1, IRF2BP2, VKORC1, IKZF5,
P4HA2, SLC37A4, F12, TNFRSF9, GNA14, NABP1, PSKH1, LDB3, MTTP, SPTB, SERPINE1, AKR1D1, PRKAR1A, MST1, SOX17, OSTM1, FIP1L1, POU6F2, H19, DPM1, NBAS, PROC, F8, PET100, ATP6V1A,
CACNA1S, ANO6, REST, F9, AMACR, MCFD2, STAT2, ACAD9, RYR1, SERPINC1, HLA-DQB1, PRF1, CFI, CLPB, FGA, HBB, HLA-DQA1, F5, PGM1, FLNA, COG4, GFI1B, HMOX1, PROS1, F7,
MYD88, HAVCR2, SLC7A7, BRCA2, FGB, DIS3L2, MPI, F2, RC3H1, RARA, STAT5B, FAH, NUMA1, CYP7B1, KNG1, EFL1, SERPINF2, BCOR, DDOST, XIAP, SLC25A15, GATA6, GP1BA, HLA-DRB1, HLA-B,
COX16, NLRC4, TRMU, ALG13, DPAGT1, PMM2, SLC4A1, ITGB2, EPB42, ALG12, GP1BB, HADH, NGLY1, DLD, SEMA4D, GNE, FGG, UNC13D, AMOTL1, HELLPAR, ALG8, STXBP2, NR1H4, LMAN1, LARS1,
F13B, MPDU1, PTPN22, COG8, MPV17, ALG6, PIK3CA, HRG, ITGB3, CTR9, EMD, MCM10, VWF, F10, FOXP2, PLG, RINT1, LRPPRC, ZBTB16

Identifier: HP:0001928
Synonyms: Abnormal blood coagulation studies; Coagulation abnormalities; Coagulation abnormality; Haemorrhagic disorders
Parent terms: is a Abnormality of blood and blood-forming tissues
Child terms with annotated genes: Abnormality of the coagulation cascade (167); Prolonged partial thromboplastin time (36); Prolonged whole-blood clotting time (5); Abnormality of fibrinolysis (8); Hypercoagulability (18)
